KRTAP4-5 (Homo sapiens): relations recorded in MSigDB transcription factor motif sets

KRTAP4-5 has its expression controlled by FOXO4; MEF2A.